phenylpyruvic acid
Homo sapiens, DSigDB

Evidence: PubChem bioassay activity

Targets (2):
- NFE2L2 (NFE2 like bZIP transcription factor 2): Potency 27.306 uM; Ratio Potency (uM) 27.306 uM
- NR3C1 (nuclear receptor subfamily 3 group C member 1): Potency 10.9622 uM
